L-glutamate transmembrane transport
Danio rerio, Gene Ontology annotations

The directed movement of L-glutamate across a membrane by means of some agent such as a transporter or a pore.

Identifier: GO:0015813
Parent terms: is a L-glutamate import; is a L-alpha-amino acid transmembrane transport
Child terms with annotated genes: L-glutamate import across plasma membrane (1)
Aspect: biological process
Evidence codes: IBA biological aspect of ancestor; IEA electronic annotation; ISS sequence or structural similarity

Genes annotated directly (3):
- slc1a6 (solute carrier family 1 member 6): involved in, IBA; IEA
- slc25a22a (solute carrier family 25 member 22a): involved in, IBA
- slc25a22b (solute carrier family 25 member 22b): involved in, IBA

Genes annotated directly: involved in, IEA (5):
slc1a2b, slc7a11, slc1a9, slc1a8b, slc17a7b

Genes annotated directly: involved in, ISS (4):
slc17a8 ttyh3b slc17a6a slc17a6b
